Organism: Homo sapiens
Source: Enrichr library Rare Diseases GeneRIF Gene Lists
Set type: genes associated with a disease
Resource: https://www.ncbi.nlm.nih.gov/gene/about-generif

Genes (17):
- DNAJC5 (DnaJ heat shock protein family (Hsp40) member C5)
- CLN8 (CLN8 transmembrane ER and ERGIC protein)
- SMN1 (survival of motor neuron 1, telomeric)
- SPG11 (SPG11 vesicle trafficking associated, spatacsin)
- PPT1 (palmitoyl-protein thioesterase 1)
- TPP1 (tripeptidyl peptidase 1)
- ATP13A2 (ATPase cation transporting 13A2)
- PPT2 (palmitoyl-protein thioesterase 2)
- GRN (granulin precursor)
- CLN5 (CLN5 lysosomal BMP synthase)
- CTSF (cathepsin F)
- MFSD8 (major facilitator superfamily domain containing 8)
- CLN6 (CLN6 transmembrane ER protein)
- SMN2 (survival of motor neuron 2, centromeric)
- SLC22A12 (solute carrier family 22 member 12)
- CLN3 (CLN3 lysosomal/endosomal transmembrane protein, battenin)
- KCTD7 (potassium channel tetramerization domain containing 7)

Gene set: Ceroid lipofuscinosis neuronal 7
